Gene set: CME-1
Species: Homo sapiens
Database: Enrichr library DepMap CRISPR GeneDependency CellLines 2023
Set type: genes whose CRISPR knockout reduces the fitness of a cancer cell line
Resource: https://depmap.org/

Genes (471):
PTK2 SUPT20H TSLIG3B MICOS10 MRPL20 CSKMT QRSL1 AARS2 RIF1 TRAPPC6A TEFM VMA21 CA5A CDK5RAP2 MRPL12 RIC8A UBIAD1 RHOG TM9SF2 COG2 EPC2 DUXA C11orf68 CIAO2A POLG2
HCN2 ZRANB2 ENSA PPHLN1 MTG1 PDCD6IP PDCL ANKRD35 GLMN SMG8 EML6 NDUFS1 XKR8 HNRNPD ILK LSM12 ATP5PF TBX2 FOSL1 PMVK SLC25A26 USP1 VEZT ARHGEF7 CLTB
CTNNA1 PTAR1 H2BC26 TAF11 MRPL23 MRPL50 POLR1G SHLD2 MTFMT MIX23 ERAL1 CMTM4 BTAF1 ACHE WAC SUPT3H BCL9 DPH6 MRPL9 PDE12 LMNB1 EDC4 TAFAZZIN GFM1 SEMA3F
POLE3 GPR132 FOXC1 SLC25A28 CPAMD8 CDH2 PPP1CC RPUSD3 TSFM ZC3H10 BRK1 PARS2 TMEM11 GATA6 SRD5A3 ZFC3H1 SLC25A38 LRRC37A3 KRTAP10-3 COMMD5 KCTD10 SLAIN2 TADA2A ACTR5 MRE11
RNASEH2A TAF6L WDR26 NPEPPS SNAP29 NDUFA2 SPAG5 PSRC1 DNAJA1 AKTIP C17orf58 VPS54 DMAC1 RHOF CIT FAHD2B ALG6 NDUFA8 TRMT10C BCS1L KMT2A DNAJB6 VPS52 LRRC37A2 CYB5B
FAR2 RNASEH2C CD2BP2 JAK1 TPRG1L ELMO2 UBE2Z NME2 RAPH1 TUBE1 METTL17 EP300 BAP1 FERMT2 CPAP SS18 SMARCA4 IGLON5 RBM10 CCDC9 TPP2 TNFRSF8 KDSR GOLGA8N EMC1
MRPS35 HNRNPA2B1 COX15 ALDOC IGFL2 PRRC2A NR2C2AP KIF14 CNOT9 IDH3A FIGNL1 MTCH2 NDUFS3 COA6 TRMT6 MRPS2 HAPLN4 TRAF4 PET117 GAGE12H WASHC2C LGALS7B MRPL48 CASKIN1 POT1
DCAKD TXNRD1 MYBL2 HSP90AB1 LAGE3 BOLA3 TYRO3 INTS13 RTTN RITA1 AURKAIP1 BRCA2 SLC25A51 OR10A4 MRPL28 OTUD6B MFSD1 RPRD1B ARF1 LENG8 COX6C DOLK OR4K1 WRAP53 TADA1
HARS2 LEMD2 MYL6B EXOC2 NAMPT MRTFA HCST SCNM1 RGP1 MT2A KAT7 HIKESHI MLX COX10 RBM12 STRIP1 RMI2 CDC25A PDGFRA FAM120A PDCD5 FARS2 MYB PRAMEF18 SLC15A3
SEPHS1 H2AC7 CSH2 FBLIM1 TADA3 LST1 MRPL3 NFATC2IP KRTAP5-3 MRPL40 GON4L POLG ZNF205 OVGP1 MRPL19 METTL1 SMCHD1 CCDC137 CDS2 ADAT2 MRPL51 KCNC4 CACYBP NDUFS2 WHAMM
ARPC2 COX4I1 CBX7 COQ5 SPECC1L GMNN HSF1 CDC42EP1 CHTF18 GAB4 PSAT1 UNC50 TEDC1 SERF2 TPRKB PTCD1 SCG5 NAP1L1 ISOC2 ESCO2 PLEKHM1 PIK3R4 PRORP CNOT11 KCTD9
HSD17B10 CDK5RAP3 PIGY RHPN1 ELAVL1 YAP1 TEN1 PDS5A LENG1 ARPC5 CTNND1 GPI YJEFN3 OLFML3 VPS45 LRIT1 EED PEX1 PRKRIP1 COQ2 MIOS JUNB ANKRD11 CHCHD10 TEDC2
CALML5 DPH1 OR2S2 NDUFA6 MUS81 DNAJC19 EPOP ZBTB7A LMNA WDR59 INTS15 WWTR1 COG6 TRNAU1AP SMPD4 H2AC8 OR2V1 COG7 KRAS SLC4A5 RAD51B RABL2A RRAGA FANCM NOA1
SHC1 COA5 NSRP1 NSUN4 HSPA14 COX5B HK2 BCAR3 PXN SPTAN1 FAAP100 MRPL22 PARL C1QBP CEPT1 TMEM167A NARS2 LLPH OR6C6 MEIOC MRPS6 GATAD2A MYO18A SNRPA TOMM70
DDX1 REV3L B4GALT3 SLIRP RTN4IP1 MALL EXT2 PHC1 ERCC6L TRIR PRDM10 LAMTOR4 CEP135 TAF13 CCSAP PYURF DIS3L XRCC2 CCDC12 TAX1BP3 MRPS26 CYC1 VPS53 LRFN1 C9orf78
IMMT SCO2 SMARCC2 ATP23 WNT1 MIPEP TIMM17A DCTN1 ZNF662 NDUFAF3 PTTG1 FAM50A BRD7 ZEB2 NDUFA3 MCCD1 SLC31A1 CDCA3 MZF1 UQCRQ ARID3B RHOA TULP1 MYL4 KAT14
GET4 PCDH7 NAA35 NPB FOXC2 TXN2 VTI1B FUT4 PLIN4 MEAF6 FGFR1OP2 KRTAP10-9 HIGD2A ARTN TADA2B TNPO1 TAF5L PAK2 KLF16 TOX4 ACSL3 DPY30 ITGAV TBC1D10C RARS2
NCKAP1 ADAT3 ICE2 SPICE1 SOX15 RNF41 GTPBP10 MMP17 TUSC2 SOCS3 ZZZ3 DLK2 OR10T2 STN1 FASTKD5 MRPS25 DEPDC1 NDUFB8 SSBP1 HNRNPA1 TIE1 ATXN7L3 WDR93 CEP43 TAF4
AASDHPPT BLM RELA FOXD4L5 KIF22 SUZ12 RPP25L RANBP1 EIF4E2 ATP5MG NDUFB4 MRM2 RFC1 E2F3 TRUB2 SEPSECS ORC3 MRPS28 SPACDR GOLGA8R TIPRL
